regulation of organ growth (GO:0046620)
Drosophila melanogaster, FlyEnrichr library GO Biological Process GeneRIF

Set type: genes linked to the term through PubMed papers that mention both

Genes (11):
- yki (yorkie)
- POSH (Plenty of SH3s)
- AGO1 (Argonaute-1)
- hpo (hippo)
- N (Notch)
- Akap200 (A kinase anchor protein 200)
- en (engrailed)
- Scr (Sex combs reduced)
- Dll (Distal-less)
- sd (scalloped)
- larp (La related protein)
